# negative regulation of cardiac muscle contraction

Organism: Macaca mulatta
Source: Gene Ontology annotations
Aspect: biological process
Evidence codes: IEA electronic annotation

Any process that stops, prevents, or reduces the frequency, rate or extent of cardiac muscle contraction.

Genes annotated directly (3):
- ADRB3 (adrenoceptor beta 3): involved in, IEA
- SRI (sorcin): involved in, IEA
- ZC3H12A (zinc finger CCCH-type containing 12A): involved in, IEA

Identifier: GO:0055118
Parent terms: is a negative regulation of heart contraction; is a negative regulation of striated muscle contraction; is a regulation of cardiac muscle contraction
Regulates: negatively regulates cardiac muscle contraction
